# Neuroectodermal Tumors, Primitive, Peripheral

Organism: Homo sapiens
Source: Harmonizome dataset CTD Gene-Disease Associations
Set type: disease
Association: gene-disease associations by manual literature curation
Measurement: association by literature curation

Genes (8):
KIT, ABCB1, ABCG2, AVP, CFLAR, TNFRSF10B, PRKCD, BCL2

Link: http://ctdbase.org/detail.go?type=disease&acc=MESH:D018241
